Set: insulinoma cell
Species: Homo sapiens
Database: Harmonizome dataset TISSUES Curated Tissue Protein Expression Evidence Scores
Description: A cell of a usually benign tumor of the insulin-secreting cells of the pancreas. (BRENDA Tissue and Enzyme Source Ontology, BTO_0000632)
Set type: tissue
Association: protein-tissue associations by integrating evidence from manual literature curation
Measurement: association by literature curation

Genes (28):
PAX4, ZNF142, MAPK8IP1, CAMK2B, ZNF155, ZKSCAN1, GNAL, ZNF138, ZNF133, ZNF143, ZNF140, EMC10, ZBTB17, MAPK8IP2, ZBTB35, PTPRN, ZNF154, PCSK2, CAMK2D, ZNF134, ZNF137P, ZNF136, ZNF141, ZNF132, ZNF135,
KCNJ6, KCNA5, GLP1R
